Organism: Mus musculus (genes given as human orthologs)
Source: Harmonizome dataset MPO Gene-Phenotype Associations
Set type: phenotype
Association: gene-phenotype associations from phenotyping studies of knockout mice
Measurement: association by various assays depending on phenotype

Genes (8):
ATP4A, ATP4B, CCKBR, HRH2, KCNE2, KCNQ1, MCOLN1, SST

Gene list: increased circulating gastrin level
greater concentration in the blood of polypeptide hormones secreted by the pyloric-antral mucous lining of the stomach that induces the secretion of gastric juice by the parietal cells of the gastric glands; they also occur in the central nervous system where they are presumed to be neurotransmitters (Mammalian Phenotype Ontology, MP_0004731)
Link: http://www.informatics.jax.org/searches/Phat.cgi?id=MP:0004731
